Organism: Homo sapiens
Source: Enrichr library DepMap CRISPR GeneDependency CellLines 2023
Set type: genes whose CRISPR knockout reduces the fitness of a cancer cell line
Resource: https://depmap.org/

Genes (378):
TAF5L, RFK, TMCO6, CHRNG, NR2C2AP, BRAP, MYG1, PPCDC, MDM4, COA5, PRAMEF18, ISCA1, ARID5A, TAF6L, CCNC, MNT, NAMPT, SLC2A1, TKT, KRAS, LRRC37A2, EXOC2, RASA4, MRPL23, COQ2,
POLE3, TIAL1, ADRM1, IKBKG, MANF, GFM1, ABHD15, RHOA, MMGT1, TBL1XR1, PNPLA7, IFITM2, HSF1, RELA, NR6A1, ANKRD11, APH1A, NSUN4, HSD17B7, MRPL20, BTG1, ADSS2, EARS2, MICOS10, KEAP1,
EMC2, SH3GL1, CMC1, STXBP3, CDCA3, HNRNPA1, CREB1, NMNAT1, NACC1, LENG1, UFM1, ALAS1, FANCD2, PHC1, ATP23, KAT7, NCOA4, ZC3H10, ABHD17A, VTI1B, CNTNAP3B, FAM50A, RRP36, BRCA2, CWC25,
HUS1, CEP152, MTA2, QRSL1, BCS1L, MRPL24, ANAPC13, STRC, PARS2, AUP1, TRIM28, PTMS, GMNN, MRPL12, MRE11, PTTG1, DAZAP1, BRD1, ZBTB39, STAC2, PRKAG1, CXCL2, CEP85, C18ORF21, MBNL1,
TAF13, MDM2, ATP5MG, RAB6A, GLMN, MTHFD1, G6PD, MRPL46, ACTR5, LIN37, MRPS9, CTAGE9, ORC3, PPP4R3A, USP30, SHARPIN, KRTAP9-6, IMPDH2, SBK2, PFAS, DLST, CAD, PI4KB, PRPF39, TRMT61A,
KRTAP21-2, MRPS18C, BRD2, COASY, TSPYL5, USP1, TACC3, CCDC77, GOLGA8R, GTF3C6, VPS52, SLC7A5, MCTS1, WDR48, SDHAF2, IMMT, MRPL51, NRDC, SLC20A1, RSPH9, PALB2, PTDSS1, USP17L10, SRRM2, KGD4,
POLE4, NSMCE4A, SIGLEC11, PRRC2A, DHX35, DAXX, MRPL54, MRPL48, MBTPS2, RARS2, TSC2, CFDP1, TIPRL, GLRX5, TLCD1, POT1, MIOS, OR5K3, UMPS, H3C4, LCE4A, FARS2, ENPP7, BAP1, SLX4,
DICER1, RNASEH2C, VPS16, C12orf56, LENG8, RNF168, EFR3A, MRPL3, SAP130, MRPS18B, ARF6, SLC25A1, ZNF143, POM121, NASP, PLAGL1, AK2, CUL2, HEATR3, RTRAF, PSD4, OR4N2, MED25, MRPL17, GALP,
MIIP, CCND2, ETS1, ANKH, TXNRD1, CORO6, RBM18, ITSN2, GPI, FRAT2, MIDN, MRPL28, MCMBP, NUP35, NPEPPS, ATP5MC2, CAPZA1, TTLL11, KRTAP10-1, SREK1IP1, KDM8, RNF207, ZNF593, COX6B1, PRAMEF20,
TSLIG3B, FOXO3, EBF1, SHLD2, SETD2, H4C1, SLC6A8, DNLZ, IRF2BP2, CSH2, TPRKB, FZR1, GDI2, IRF4, TFPT, VPS53, TSC1, H3-4, PLTP, COIL, SNRNP48, KRTAP5-1, ATIC, DCAF15, MYBL2,
NSMCE1, RBSN, SSBP1, HCRT, METTL23, PTCD1, DHODH, RNASEH2A, CDK6, CCNT1, SEPHS2, DPY30, TAX1BP3, MPHOSPH6, MED10, TEN1, MT1G, YTHDF2, TMEM54, PF4, RAB7A, AQP7, CAB39, CCDC137, CDKN2AIP,
KRTAP10-9, TUFM, KHDC4, PI4K2A, GART, CD2BP2, VMA21, VPS45, HK2, ELOF1, CDS2, SLC3A2, MT1A, RRAGC, MRPL18, TUSC2, RNF31, PSMG1, ICAM5, DCPS, RRAGA, PDCD5, GLS, MRPS35, SLC7A1,
H2AC7, WDR86, SPI1, C9orf78, IREB2, ATAD5, MUC20, RBPJ, GET1, SULT1A1, OR8A1, TRNAU1AP, KRTAP17-1, POTEH, MRPS2, CTRB2, TADA3, CARM1, FBXO7, RPUSD4, CDIN1, HSD17B10, MBTD1, LRRC41, IPPK,
DDX39A, ARID4B, TRIM43, EEFSEC, H3C11, TAFAZZIN, RBM15, STX4, PGLS, HOXD13, NCKAP1L, MRPL47, FCHO1, MIMS1, MED7, OR5AS1, HNF1B, TRMT6, TMX2, ZC3H13, RAB5C, PPIH, POLR1G, MRPL19, NPB,
PPA2, MRPS25, SUZ12, H2BC3, HEMK2, DCTN1, UFC1, PTPRU, SERF2, ZNHIT1, PGM3, TAF1D, B3GNT4, PAX5, WASHC3, SOWAHC, ZRANB2, LAGE3, DROSHA, TTC7A, SDHB, ATP13A1, SHOC2, FPGS, EXOC4,
TFAP4, PDSS1, MRPL44

Gene set: PGA-1
